microRNA set: negative regulation of striated muscle contraction (GO:0045988)
Species: Mus musculus
Database: miEAA, GO Annotations indirect mature

microRNAs (8):
- mmu-miR-425-5p
- mmu-miR-712-5p
- mmu-miR-24-3p
- mmu-miR-9-5p
- mmu-miR-26a-5p
- mmu-miR-541-5p
- mmu-miR-34b-5p
- mmu-miR-7b-5p
